osteogenesis imperfecta type 14
Drosophila melanogaster, Alliance of Genome Resources disease annotations

An osteogenesis imperfecta that has material basis in mutation in the TMEM38B gene on chromosome 9q31.

Identifier: DOID:0110343
Synonyms: OI14; OI, type XIV; osteogenesis imperfecta type XIV; TMEM38B-RELATED CONDITION
Parent terms: is a monogenic disease; is a osteogenesis imperfecta
Evidence codes: IEA electronic annotation

Associated genes (2):
- CG33061 (uncharacterized protein): implicated via orthology, IEA based on TMEM38B (Hsa)
- CG4239 (uncharacterized protein): implicated via orthology, IEA based on TMEM38B (Hsa)
